Organism: Homo sapiens
Source: Harmonizome dataset GO Biological Process Annotations 2023
Set type: biological process
Association: gene-biological process associations from curated gene annotations
Measurement: association by literature curation

Genes (75):
- AKIRIN2 (akirin 2)
- AKT1 (AKT serine/threonine kinase 1)
- APLP2 (amyloid beta precursor like protein 2)
- APPL1 (adaptor protein, phosphotyrosine interacting with PH domain and leucine zipper 1)
- BACH2 (BACH transcriptional regulator 2)
- BCL3 (BCL3 transcription coactivator)
- CDAN1 (codanin 1)
- CSE1L (chromosome segregation 1 like)
- E2F3 (E2F transcription factor 3)
- EIF4ENIF1 (eukaryotic translation initiation factor 4E nuclear import factor 1)
- FAM53A (family with sequence similarity 53 member A)
- FAM53B (family with sequence similarity 53 member B)
- FAM53C (family with sequence similarity 53 member C)
- GCKR (glucokinase regulator)
- HEATR3 (HEAT repeat containing 3)
- HIKESHI (heat shock protein nuclear import factor hikeshi)
- HNRNPA1 (heterogeneous nuclear ribonucleoprotein A1)
- HTATIP2 (HIV-1 Tat interactive protein 2)
- IPO11 (importin 11)
- IPO13 (importin 13)
- IPO4 (importin 4)
- IPO5 (importin 5)
- IPO7 (importin 7)
- IPO8 (importin 8)
- IPO9 (importin 9)
- KPNA1 (karyopherin subunit alpha 1)
- KPNA2 (karyopherin subunit alpha 2)
- KPNA3 (karyopherin subunit alpha 3)
- KPNA4 (karyopherin subunit alpha 4)
- KPNA5 (karyopherin subunit alpha 5)
- KPNA6 (karyopherin subunit alpha 6)
- KPNA7 (karyopherin subunit alpha 7)
- KPNB1 (karyopherin subunit beta 1)
- MMP12 (matrix metallopeptidase 12)
- NPAP1 (nuclear pore associated protein 1)
- NUP107 (nucleoporin 107)
- NUP133 (nucleoporin 133)
- NUP153 (nucleoporin 153)
- NUP155 (nucleoporin 155)
- NUP188 (nucleoporin 188)
- NUP214 (nucleoporin 214)
- NUP50 (nucleoporin 50)
- NUP62 (nucleoporin 62)
- NUP85 (nucleoporin 85)
- NUP88 (nucleoporin 88)
- NUP93 (nucleoporin 93)
- NUP98 (nucleoporin 98 and 96 precursor)
- NUTF2 (nuclear transport factor 2)
- NXT1 (nuclear transport factor 2 like export factor 1)
- NXT2 (nuclear transport factor 2 like export factor 2)
- PHB2 (prohibitin 2)
- POM121 (POM121 transmembrane nucleoporin)
- POM121B (POM121 transmembrane nucleoporin B (pseudogene))
- POM121C (POM121 transmembrane nucleoporin C)
- POM121L2 (POM121 transmembrane nucleoporin like 2)
- PPP1R10 (protein phosphatase 1 regulatory subunit 10)
- PRICKLE1 (prickle planar cell polarity protein 1)
- PTTG1IP (PTTG1 interacting protein)
- RAN (RAN, member RAS oncogene family)
- RANBP17 (RAN binding protein 17)
- RANBP6 (RAN binding protein 6)
- RANGRF (RAN guanine nucleotide release factor)
- RPAIN (RPA interacting protein)
- SEC13 (SEC13 homolog, nuclear pore and COPII component)
- SNUPN (snurportin 1)
- SPRN (shadow of prion protein)
- STAT3 (signal transducer and activator of transcription 3)
- STK3 (serine/threonine kinase 3)
- STK4 (serine/threonine kinase 4)
- SYK (spleen associated tyrosine kinase)
- TNPO1 (transportin 1)
- TNPO2 (transportin 2)
- TNPO3 (transportin 3)
- TPR (translocated promoter region, nuclear basket protein)
- TSC2 (TSC complex subunit 2)

Gene set: import into nucleus
The directed movement of substances into the nucleus. (Gene Ontology, GO_0051170)
Link: http://amigo.geneontology.org/amigo/term/GO_0051170
